Organism: Caenorhabditis elegans
Source: WormEnrichr library Phenotypes WormBase 2018
Set type: genes associated with a phenotype

Genes (11):
hut-1, tfg-1, arf-1, F25H2.4, lpin-1, F49C12.12, hpo-34, cdk-1, ifo-1, cdc-48.3, hsp-4

Set: endoplasmic reticulum morphology variant WBPhenotype:0001880
